TFEC (transcription factor EC)
Homo sapiens, ChEA3 tissue library, breast

Content: genes co-expressed with the factor in samples of this tissue

Co-expressed genes (300):
MARCHF1, IRF8, ADAMDEC1, NCKAP1L, HLA-DRA, DOCK2, PTPRC, FPR3, HLA-DPA1, CYBB, STK17B, CCR2, RGS1, PIK3AP1, PLXNC1, MS4A6A, CD48, GBP5, FCGR3A, CD53, ITGA4, CCR5, CD84, CXCL9, EPSTI1,
CD86, ATP8B4, ADAM28, SAMD9L, LILRB4, DOCK10, LCP1, TRAJ18, HLA-DMB, HLA-DQB1, HAVCR2, RESF1, GBP4, TRAJ14, GVINP1, ZEB2, DOCK8, CD300A, MSR1, HLA-DRB1, IKZF1, APOBEC3G, WIPF1, MRC1, BTN3A3,
CALHM6, LCP2, RNASE6, RASSF2, TRAF3IP3, CYTIP, GPR34, FCGR2B, CCR1, ARHGAP15, HLA-DOA, SASH3, SNX20, CD38, SLAMF8, JAK2, TRAJ1, VPS13C, MS4A1, TRIM22, GPR174, PRKCB, MS4A4A, TRIM69, MEF2C,
NCF2, CD200R1, SELL, LAPTM5, CNTRL, SLA, GIMAP4, ADA2, PARP14, LYZ, GAPT, STX7, B2M, HLA-DRB3, GZMK, NPL, FYB1, CLEC2D, DOCK11, UBD, VCAM1, IL10RA, CD74, HSPE1P18, BTLA,
SLC8A1, IGHV3-11, ADPRH, IGKV1D-39, THEMIS2, IL16, IGSF6, NCF4, CLEC10A, TCF4, ITGAL, HLA-DMA, CELF2, IL2RB, ELMO1, ITGB2, PLEK, IGHV1-69-2, HLA-DQA1, GAB3, MPEG1, CERKL, AIM2, SAMSN1, LUM,
CARD8, ATM, PIK3CG, GBP2, GIMAP7, FLI1, KLHL6, GZMA, C3AR1, LAT2, AC104651.3, CMKLR1, CTSS, IGKV1-5, SLAMF7, EVI2A, IGLC2, AC013264.1, GPR183, SRGN, LPAR6, TNFAIP8, CD80, IGHV3-23, CYLD,
GSAP, ANKRD44, PRDM1, LRRK2, PARP8, CLEC12B, IFI44L, TRAJ44, FCGR2C, IGKC, WDFY4, PARVG, AKAP13, GNG2, CXCL11, IGHD3-10, CSF1R, IFI30, BTK, SP100, PSMB9, IGKV1-9, FCGR1A, TIGIT, GPRIN3,
RAB8B, DNAH8, MNDA, JAK3, IGHV3-7, SNX10, IGKV3-20, TRAJ27, RP11-600G3.1, MX2, MBNL1, CDC42SE2, ARHGDIB, LY86, SLCO2B1, EML2, IGLV8-61, LY75, LY96, SSH2, C1QB, TRANK1, IGHG1, XRN1, IGKV3-15,
IGKV1-12, RP1-37N7.6, CD52, TRAC, HCG22, MCOLN2, CLECL1, IGKV4-1, TRAJ22, CD27, IGKV2-28, MYO1G, WDR49, CD226, SLC7A7, GCSAM, PLA2G2D, ITGAX, GRK3, USP15, STK4, RIPOR2, ERAP1, LGALS9, TRAV1-1,
NAPSB, TRAJ30, TRAJ45, CYSLTR2, PARP9, BMP2K, HCK, SP110, PLCL2, OTULINL, XAF1, TRAJ4, ATP8A1, SP140, FGFR1OP2, CCDC91, IGHV4-59, IGHV4-39, IRAG2, IGHV3-15, FAM78A, TRAJ49, VCAN, IRF2, DENND4A,
IGLV3-1, IQGAP2, IGHV4-28, IL7R, CXCL10, ARHGAP30, POSTN, IGLV3-19, CASP1, GPR171, IGKV1-27, UTRN, IGHV3-74, IGKV1-33, GIMAP5, GANC, RAP1B, P2RY10, N4BP2L1, PIM2, TLR1, QTMAN, CD83, SYK, DDX60L,
ASAH1, FCHSD2, ZNF441, ALOX5, SEPTIN6, IGKJ2, APOL3, ADD3, NLRC5, IGKV2-30, SMCHD1, TRAJ3, RPL32P1, CSF2RB, AL596220.1, SELPLG, SLC9A9, DTHD1, CXCL13, IGHV3-33, PLAAT4, EPYC, IKZF3, RP11-241F15.3, AC018634.9
